nucleobase-containing compound transport
Danio rerio, Gene Ontology annotations

The directed movement of nucleobases, nucleosides, nucleotides and nucleic acids, into, out of or within a cell, or between cells, by means of some agent such as a transporter or pore.

Identifier: GO:0015931
Parent terms: is a nitrogen compound transport
Child terms with annotated genes: nucleotide transport (22); nucleotide-sugar transmembrane transport (8); nucleoside transport (7); coenzyme A transport (3); nucleic acid transport (43)
Aspect: biological process
Evidence codes: IEA electronic annotation

Genes annotated directly (1):
- slc35e3 (solute carrier family 35 member E3): involved in, IEA

Further genes annotated to more specific terms (80):
- nup153 (nucleoporin 153)
- gle1 (GLE1 RNA export mediator)
- slc25a17l (solute carrier family 25 member 17-like)
- slc25a17 (solute carrier family 25 member 17)
- slc25a25a (solute carrier family 25 member 25a)
- thoc1 (THO complex 1)
- si:dkey-251i10.1 (si:dkey-251i10.1)
- si:dkey-17o15.2 (si:dkey-17o15.2)
- slc35b4 (solute carrier family 35 member B4)
- ybx1 (Y box binding protein 1)
- nxf1a (nuclear RNA export factor 1a)
- ddx39b (DExD-box helicase 39B)
- slc29a4a (solute carrier family 29 member 4a)
- nxf1b (nuclear RNA export factor 1b)
- nup107 (nucleoporin 107)
- lrrc8ab (leucine rich repeat containing 8 VRAC subunit Ab)
- slc25a23b (solute carrier family 25 member 23b)
- slc35a3a (solute carrier family 35 member A3a)
- tpra (translocated promoter region a, nuclear basket protein)
- slc29a2 (solute carrier family 29 member 2)
- slc25a36a (solute carrier family 25 member 36a)
- snupn (snurportin 1)
- rae1 (ribonucleic acid export 1)
- nxt2 (nuclear transport factor 2-like export factor 2)
- calhm5.1 (calcium homeostasis modulator family member 5, tandem duplicate 1)
- calhm3 (calcium homeostasis modulator 3)
- tomm20b (translocase of outer mitochondrial membrane 20b)
- nutf2 (nuclear transport factor 2)
- nup85 (nucleoporin 85)
- slc29a4b (asolute carrier family 29 member 4b)
- thoc2 (THO complex 2)
- ran (RAN, member RAS oncogene family)
- sidt2 (SID1 transmembrane family, member 2)
- lrrc8c (leucine rich repeat containing 8 VRAC subunit C)
- slc25a26 (solute carrier family 25 member 26)
- slc35c1 (solute carrier family 35 member C1)
- slc25a42 (solute carrier family 25 member 42)
- eny2 (ENY2 transcription and export complex 2 subunit)
- si:dkeyp-122a9.2 (si:dkeyp-122a9.2)
- nup133 (nucleoporin 133)
- zc3h11a (zinc finger CCCH-type containing 11A)
- thoc7 (THO complex 7)
- poldip3 (polymerase (DNA-directed), delta interacting protein 3)
- pcid2 (PCI domain containing 2)
- nup88 (nucleoporin 88)
- slc35a5 (solute carrier family 35 member A5)
- irag2 (inositol 1,4,5-triphosphate receptor associated 2)
- nup214 (nucleoporin 214)
- thoc5 (THO complex 5)
- fxr1 (FMR1 autosomal homolog 1)
- ncbp2 (nuclear cap binding protein subunit 2)
- slc25a33 (solute carrier family 25 member 33)
- slc28a1 (solute carrier family 28 member 1)
- slc29a1b (solute carrier family 29 member 1b)
- iws1 (interacts with SUPT6H, CTD assembly factor 1)
- si:zfos-323e3.4 (si:zfos-323e3.4)
- slc35d1b (solute carrier family 35 member D1b)
- slc35b1 (solute carrier family 35 member B1)
- xpot (exportin, tRNA (nuclear export receptor for tRNAs))
- mcm3ap (minichromosome maintenance complex component 3 associated protein)
- slc17a9a (solute carrier family 17 member 9a)
- calhm1b (calcium homeostasis modulator 1b)
- slc25a51b (solute carrier family 25 member 51b)
- thoc6 (THO complex 6)
- ddx39aa (DExD-box helicase 39Aa)
- shoc2 (SHOC2 leucine rich repeat scaffold protein)
- slc25a25b (solute carrier family 25 member 25b)
- slbp (stem-loop histone mRNA binding protein)
- slc35a2 (solute carrier family 35 member 2)
- pom121 (POM121 transmembrane nucleoporin)
- slc25a36b (solute carrier family 25 member 36b)
- calhm2.2 (calcium homeostasis modulator family member 2, tandem duplicate 2)
- tprb (translocated promoter region b, nuclear basket protein)
- nup188 (nucleoporin 188)
- nup93 (nucleoporin 93)
- eif4ea (eukaryotic translation initiation factor 4ea)
- slc29a3 (solute carrier family 29 member 3)
- slc25a24 (solute carrier family 25 member 24)
- slc35a4 (solute carrier family 35 member A4)
- nup98 (nucleoporin 98 and 96 precursor)
